Factor: Nkx3-2 (NK3 homeobox 2)
Species: Mus musculus
Database: ChIP-Atlas target genes
Method: ChIP-seq peaks within 1 kb of the transcription start site, averaged over public experiments; at most 1,000 genes are listed

Genes ranked by mean peak score (119):
Nkx3-2, Prl3c1, Trem2, Tasp1, Twf1, Oasl1, Asmt, Yipf4, Trappc6b, Dnmt1, Commd5, Zfp719, Setd4, Kif1b, Sptlc2, Rpl7l1, Tmem267, Rragc, Gtse1, Alkbh3, Rusc1, Racgap1, Mrc2, Or5an1, Cyp2j13,
Zfp111, Tnfrsf1a, Glcci1, Tmed9, Pafah2, Wbp1l, Atxn7l2, Rps21, Vmn2r4, Gfra2, Ppp6c, Nova1, Hmgb1, Pou2af2, Gm10778, Lrg1, Map3k3, Ptrhd1, Cenpo, Ccdc149, Pnliprp2, Zfp142, Bcs1l, Gmfb, Rplp0,
Pick1, Chia1, Rps3, Mcc, Ppp1r15b, Xab2, Pet100, Smim19, Slc20a2, 4931429L15Rik, Mrps28, H2az1, Reps1, Mcrip2, 9930012K11Rik, Pcyt1a, Mrpl40, Hira, Or1j21, Ints9, Hmbox1, Acyp1, Grik2, Gatad2a, BC052040,
Sfxn2, Arl3, Pes1, Galc, Ppia, Zfp658, Vps26a, Cep41, Amy1, Tmem123, Setdb2, Mtln, Msantd4, Katnb1, Gm45935, Elk1, Cab39l, Ist1, Dusp4, Arl4a, Spata31e2, Usp5, Cdca3, Rsbn1, Dcp2,
Dcaf15, Os9, Kcnt1, Dcun1d5, Vcan, Eif2b2, Arhgap9, Zfpm2, Plag1, Usp30, Trmt2a, Ranbp1, Khsrp, Hook2, Myo10, Zfp114, Shh, Ihh, Runx2
